Multipotent Progenitor cell:Heart
Homo sapiens, Enrichr library CellMarker Augmented 2021

Set type: marker genes of a cell type
Resource: http://biocc.hrbmu.edu.cn/CellMarker/

Genes (99):
- AADAT (aminoadipate aminotransferase)
- ADGRL2 (adhesion G protein-coupled receptor L2)
- ALX1 (ALX homeobox 1)
- AMOTL2 (angiomotin like 2)
- ARHGAP39 (Rho GTPase activating protein 39)
- ARHGEF16 (Rho guanine nucleotide exchange factor 16)
- BCAR1 (BCAR1 scaffold protein, Cas family member)
- CCDC33 (coiled-coil domain containing 33)
- CD276 (CD276 molecule)
- CHRNA3 (cholinergic receptor nicotinic alpha 3 subunit)
- CKMT1A (creatine kinase, mitochondrial 1A)
- CKMT1B (creatine kinase, mitochondrial 1B)
- COL4A6 (collagen type IV alpha 6 chain)
- CRYBA2 (crystallin beta A2)
- CXADR (CXADR cell adhesion molecule)
- DAB2IP (DAB2 interacting protein)
- DLG5 (discs large MAGUK scaffold protein 5)
- DRD2 (dopamine receptor D2)
- EFNA5 (ephrin A5)
- EFNB2 (ephrin B2)
- EFNB3 (ephrin B3)
- ENAH (ENAH actin regulator)
- EPHA2 (EPH receptor A2)
- FAT1 (FAT atypical cadherin 1)
- FLRT3 (fibronectin leucine rich transmembrane protein 3)
- FNBP1L (formin binding protein 1 like)
- FRAS1 (Fraser extracellular matrix complex subunit 1)
- GLI2 (GLI family zinc finger 2)
- GNAI1 (G protein subunit alpha i1)
- GNG12 (G protein subunit gamma 12)
- GOLM1 (golgi membrane protein 1)
- GPR37 (G protein-coupled receptor 37)
- GTF2IRD1 (GTF2I repeat domain containing 1)
- GULP1 (GULP PTB domain containing engulfment adaptor 1)
- HAND1 (heart and neural crest derivatives expressed 1)
- HDAC2 (histone deacetylase 2)
- HS6ST2 (heparan sulfate 6-O-sulfotransferase 2)
- IGSF3 (immunoglobulin superfamily member 3)
- IGSF9 (immunoglobulin superfamily member 9)
- ISL1 (ISL LIM homeobox 1)
- JPH1 (junctophilin 1)
- KCNB2 (potassium voltage-gated channel subfamily B member 2)
- KIAA1549 (KIAA1549)
- KITLG (KIT ligand)
- LAPTM4B (lysosomal protein transmembrane 4 beta)
- LRIG3 (leucine rich repeats and immunoglobulin like domains 3)
- LRRIQ1 (leucine rich repeats and IQ motif containing 1)
- LYPD6 (LY6/PLAUR domain containing 6)
- MARK1 (microtubule affinity regulating kinase 1)
- MATCAP2 (microtubule associated tyrosine carboxypeptidase 2)
- MDK (midkine)
- MEIS2 (Meis homeobox 2)
- MEX3A (mex-3 RNA binding family member A)
- MFAP2 (microfibril associated protein 2)
- MID1 (midline 1)
- MYO1B (myosin IB)
- NCKAP1 (NCK associated protein 1)
- NKX6-1 (NK6 homeobox 1)
- NXN (nucleoredoxin)
- ONECUT2 (one cut homeobox 2)
- PCDH7 (protocadherin 7)
- PCDHAC2 (protocadherin alpha subfamily C, 2)
- PCLO (piccolo presynaptic cytomatrix protein)
- PFN2 (profilin 2)
- PLCB4 (phospholipase C beta 4)
- PLS3 (plastin 3)
- PRPH (peripherin)
- PRSS12 (serine protease 12)
- PTPN21 (protein tyrosine phosphatase non-receptor type 21)
- PTPRF (protein tyrosine phosphatase receptor type F)
- PTPRU (protein tyrosine phosphatase receptor type U)
- RAI14 (retinoic acid induced 14)
- RBFOX2 (RNA binding fox-1 homolog 2)
- RFX6 (regulatory factor X6)
- RND3 (Rho family GTPase 3)
- SACK1B (scaffolding CK1 anchoring protein B)
- SEMA3F (semaphorin 3F)
- SERTAD4 (SERTA domain containing 4)
- SEZ6L2 (seizure related 6 homolog like 2)
- SHROOM3 (shroom family member 3)
- SIX2 (SIX homeobox 2)
- SLC44A3 (solute carrier family 44 member 3)
- SLC6A15 (solute carrier family 6 member 15)
- SLIT2 (slit guidance ligand 2)
- SLITRK6 (SLIT and NTRK like family member 6)
- SNX7 (sorting nexin 7)
- TEAD1 (TEA domain transcription factor 1)
- TENM3 (teneurin transmembrane protein 3)
- TFAP2A (transcription factor AP-2 alpha)
- TMEM132A (transmembrane protein 132A)
- TOM1L1 (target of myb1 like 1 membrane trafficking protein)
- TRAM1L1 (translocation associated membrane protein 1 like 1)
- TSPAN12 (tetraspanin 12)
- TSPAN6 (tetraspanin 6)
- TUSC3 (tumor suppressor candidate 3)
- VANGL2 (VANGL planar cell polarity protein 2)
- WWC1 (WW and C2 domain containing 1)
- YAP1 (Yes1 associated transcriptional regulator)
- ZNF214 (zinc finger protein 214)
